Organism: Mus musculus
Source: CellMarker 2.0
Tissue: Lymphoid tissue
Condition: Breast Cancer

Marker genes (6):
- Cd27 (CD27 antigen): experiment (PMID 33117603)
- Cd28 (CD28 antigen): experiment (PMID 33117603)
- Cd3d (CD3 antigen, delta polypeptide): experiment (PMID 33117603)
- Cd3e (CD3 antigen, epsilon polypeptide): experiment (PMID 33117603)
- Cd3g (CD3 antigen, gamma polypeptide): experiment (PMID 33117603)
- Cd4 (CD4 antigen): experiment (PMID 33117603)

Cell type: T cell, Lymphoid tissue, Breast Cancer
Cell Ontology: CL:0000084
Papers: Single-cell analysis reveals immune modulation and metabolic switch in tumor-draining lymph nodes. Oncoimmunology 2020 (PMID 33117603)
